leukocyte migration involved in immune response
Canis lupus familiaris, Gene Ontology annotations

The movement of a leukocyte within or between different tissues and organs of the body as part of an immune response.

Identifier: GO:0002522
Synonyms: immune cell migration during immune response; immune cell trafficking during immune response; leucocyte migration during immune response; leucocyte trafficking during immune response; leukocyte trafficking during immune response
Parent terms: is a immune effector process; is a leukocyte migration; part of immune response
Aspect: biological process
Evidence codes: IEA electronic annotation

Genes annotated directly (1):
- PLEC (plectin): involved in, IEA
